CSNK2A1 (casein kinase 2 alpha 1)
Homo sapiens, KEA3, ARCHS4.coexp library

Content: genes co-expressed with the kinase across public RNA-seq samples

Co-expressed genes (300):
ABCE1, ACACA, ACLY, ADH5, AGPAT5, AHCY, AK4, ALDH18A1, ANAPC1, ANLN, ANP32A, ARHGAP11A, ATAD2, AZIN1, BEND3, BIRC5, BMS1, BUB1, BUB1B, CANX, CAPRIN1, CBX1, CBX2, CBX3, CBX5,
CCNA2, CCNB1, CCT2, CCT3, CCT4, CCT5, CCT6A, CCT7, CCT8, CDC25A, CDC6, CDCA2, CDCA5, CDCA8, CHAF1A, CHD4, CKAP5, CLTC, CNOT1, CRIPTO, CSE1L, CTNNA1, CTPS1, DDB1, DDX21,
DDX42, DEPDC1, DESI2, DHFR, DHX15, DHX9, DLAT, DLGAP5, DNA2, DNAJC11, DNMT3B, DSG2, DTL, ECT2, EEF1A1, EIF2S1, EIF2S3, EIF3A, EIF3B, EIF3C, EIF3D, EIF3E, EIF3M, EIF4B, EIF4G1,
EIF4G2, ENAH, ENO1, EPRS1, ERCC6L, ETF1, EXO1, FANCI, FDFT1, FKBP4, FOXM1, FUBP1, FUBP3, FXR1, G3BP1, G3BP2, GAPDH, GARS1, GART, GCN1, GDI2, GINS1, GMPS, GTF2I, GTF3C4,
HDGF, HEATR1, HELLS, HJURP, HMGA1, HMGB3, HMMR, HNRNPA1, HNRNPA2B1, HNRNPA3, HNRNPAB, HNRNPC, HNRNPD, HNRNPF, HNRNPK, HNRNPM, HNRNPU, HSP90AB1, HSPA8, HSPA9, HSPD1, HUWE1, HYOU1, IARS1, IARS2,
IDH1, IGF2BP1, IGF2BP3, ILF2, ILF3, IMPDH2, INCENP, IPO5, IPO7, JPT2, KDM1A, KDM4A, KHDRBS1, KHSRP, KIF11, KIF20A, KIF23, KIF2C, KIF4A, KIFC1, KPNB1, L1TD1, LARP1, LARP4, LARS1,
LDHB, LIN28A, LIN28B, LMAN1, LMNB1, LMNB2, LRPPRC, LRRC59, LSM12, MAD2L1, MAPK6, MCM3, MCM4, MCM6, MDC1, MDN1, MED14, MELK, METAP2, MLEC, MSH2, MSH6, MTHFD2, MYH10, NAA15,
NAA50, NAP1L1, NARS1, NASP, NCAPD2, NCAPG, NCAPG2, NCAPH, NDC1, NLN, NOLC1, NONO, NPM1, NSD2, NUCKS1, NUCLEOLIN, NUDT21, NUP155, NUP205, OLA1, ORC1, PA2G4, PABPC1, PAICS, PANK3,
PARP1, PCBP2, PCNA, PDCD11, PHC1, PLEKHA8, POLR3G, PRKDC, PRMT1, PRMT5, PRPF40A, PSAT1, PTGES3, PTPN11, PYCR1, QSER1, QSOX2, RACGAP1, RAD21, RAD23B, RAN, RBM12, RCC1, RCC2, RFC3,
RPL4, RPRD1A, RRM1, RRP1B, SAE1, SALL2, SEPHS1, SEPTIN2, SERBP1, SET, SF3B3, SFPQ, SHMT2, SINHCAF, SLC16A1, SLC7A1, SMARCC1, SMC1A, SMS, SNRNP200, SPAG5, SQLE, SRSF1, SSB, SSRP1,
ST13, STIP1, SUPT16H, SYNCRIP, SYTL5, TAOK1, TARS1, TCP1, TFAM, THRAP3, TICRR, TIMELESS, TMEM97, TMPO, TNPO1, TOMM20, TPX2, TRIM28, TRIM71, TSR1, TUBA1B, TUBB, U2AF2, UBA2, UBAP2L,
UBFD1, UCK2, USO1, USP22, USP7, UTP20, VDAC1, VRTN, WDHD1, WDR75, WWC2, XPO1, XPO5, XPOT, XRCC5, XRCC6, XRN2, YBX1, YES1, YWHAE, YWHAZ, ZBTB12, ZNF146, ZNF664, ZNF783
